TBX15 (T-box transcription factor 15)
Homo sapiens, ChEA3 tissue library, fibroblast

Content: genes co-expressed with the factor in samples of this tissue

Co-expressed genes (300):
DPYSL2 CSNK1A1 RAP2B CTTN EEF1GP1 BICC1 RP11-288E14.2 MARCKS RPL7P50 RP11-9D8.1 FNIP1 PRXL2C ERO1A SPCS2P4 CAPZA1 ZDHHC8BP RUNX1T1 TBL1XR1 RP11-234B24.6 RPS16P9 CHP1 SNX5P1 RBMS3 TAPBP STAT2
RP11-111F16.2 PPP1CB RPL7P56 TSPYL1 HSP90AA6P RP11-64K7.1 IFITM2 SFTPB PIP4K2A EEF1A1P2 GGT6 CIROZ PTEN PSME2P2 C6orf62 FOS RP11-466F5.6 LYL1 RP11-407P2.1 NBPF17P AC018738.2 TLK1 RAET1K PHACTR1 CNP
MIER1 TXLNA RP11-247I13.3 URGCP-MRPS24 NR1I3 RAB3D FKBP1C RSPH10B2 DGKB LCLAT1 RP11-73B8.1 LUM RSPH10B MKRN9P LSM12 RP11-378G13.2 EIF2S3 JAK3 SH2D1A SAR1A AXL IRF2BP2 ANXA2P1 RPL21P127 RP11-85G20.2
SMPD4P1 GLTP EEF1A1P8 RP11-74M13.4 EEF1A1P25 RP11-371A22.1 AC079834.1 RP11-79P5.10 DNAJC3 RPL3P9 PPP2R5C KCNC2 PDXDC2P ARID5B MOB1A DMBT1L1 GLRXP3 SRSF6 GAPDHP74 SLC25A5P1 GAPDHP71 SLC47A2 SLC66A1LP EIF4EP2 IARS2P1
PRSS40A SEC22B SLC22A11 RP11-78H18.2 GAPDHP28 CFAP97D1 WNT9B RPSAP53 TOR1AIP2 PTPN7 STRN3 RWDD2B RPL7P33 EEF1A1P34 PINLYP PHYHD1 RP11-175P13.3 TMEM154 MAP1B AC156455.2 NPFFR2 FUT6 RP11-362F19.2 THRAP3 FTLP2
RIN2 RPL5P8 PXK PSG10P RP11-665C16.9 NOS2P3 PON3 CD300LG AC006386.1 AC012005.1 BOLL RPL3P10 TOB1 RPL3P12 CTD-2542C24.2 RP5-1057J7.1 VSIG10 GAPDHP2 MORF4L1 CNOT9 RP11-254A17.1 UGT2B15 HNRNPA1P6 RPL5P26 SNRPEP2
RPL21P129 RP11-778D9.4 IL23R RPL36AP15 TRA2A NBPF14 SEC14L4 EEF1A1P36 CACUL1 CYP2B7P CR1 AC067945.3 MRPS36P1 MDS2 DNAJC22 RP11-33I11.3 SLC5A8 HYAL4 ENPP2 CACYBPP2 RPL21P10 RP11-267J23.1 UBE4A AGXT GTF2F2P1
CRTAM IAH1 LILRA2 PAFAH1B2 GAPDHP65 RPS3AP47 ACTG1P11 ACTG1P2 NACA3P RP11-169K16.8 ARF6 RPL21P7 TASL RPL3P5 NLRP12 MAST3 APOC1P1 RPS18P13 WBP2NL SDR42E1 TCAM1P COPS4 PDLIM1P1 RP5-988G15.1 SLIRP-OT1
OTUD6A FAM114A1 NUDT19 CTD-2158P22.1 EDEM1 RP11-100N21.1 FAM171B RPL5P17 ACER1 EIF4EP1 TRPV3 AP002962.1 CYP51A1 FTLP5 RPL5P1 CTD-2547L16.3 AEBP2 AC007325.1 DCUN1D4 HSD17B11 SLC50A1 RPL12P27 DOCK5 CFAP107 RPL21P11
ZNF22 SLC23A3 RP11-809N15.3 CELA2A TMC8 RP4-641G12.4 ZNF662 EEF1A1P26 PAN3 CAGE1 RP11-229M1.2 MZB1 TCERG1L SLX4IP CASP1 PSMC1P2 RP11-1018J11.1 CNN2P4 UBR2 TRAPPC2 SLC39A9 RP11-345P4.6 CNBD2 ESR2 RP11-57G10.1
RP11-278L15.6 ACTBP1 CTB-134H23.3 CTD-2301A4.3 CEACAM22P BCO2 RPL3P7 RTBDN RP11-85G20.1 RP11-420K10.1 PLA2G2D ZC3H11B LILRA6 RAP2C EEF1AKMT3 DEPDC4 GRM7 MAPK1IP1L TMEM239 RERG LGMNP1 CDC42P3 IFITM9P FOXL2NB LILRB5
PHACTR2 MIOX FPR1 TMEM209 RPL5P6 SGSM1 RPL21P2 RP11-611O2.3 OR4A14P RPL21P8 ATP1B4 FAM9B CTD-2073O6.1 NUDT3 KAT6B TMEM105 EPS15P1 RP11-112N19.2 VWA5B1 IYD RP11-561B11.1 LRTM1 COLGALT1 THUMPD1 USP22
